# nuclear-proteins

Organism: Homo sapiens
Source: Harmonizome dataset Phosphosite Textmining Biological Term Annotations
Set type: biological term
Association: protein-biological term associations by occurrence of biological term in abstracts of publications describing phosphosite on protein
Measurement: association by text-mining

Genes (446):
VAV3, LPIN1, RPS6KA5, ARHGEF2, CHUK, TEAD4, MAP2K4, CRKL, FOXA2, LATS1, NR2C1, NCOR1, SRC, SGK3, LMNB1, RBL2, BANP, PPARG, SGK1, AFF1, CHEK2, BLM, PHLPP1, SKP2, RRN3,
PTK2, RAD17, MTOR, SIK2, CSNK1E, MAPT, ASAP3, MCM3, PRKD1, CDC6, TRIM28, ERN1, USP28, INSR, MDM2, PPP2CA, SMAD9, MLXIPL, PLCG1, SIT1, APP, HNRNPD, SYK, FER, ZWINT,
MDM4, GCM1, ODF2, MAPK8, EYA3, NPM1, TP73, PRKCE, IRF2BP2, CDC7, PICK1, MAPRE3, TOPORS, FLNC, LAT, SP1, HSF4, JAK1, RB1, RCC1, XRCC4, DEF6, MLH1, NFKB1, RPS6KA1,
FANCG, OGT, FHOD1, BCAR1, AURKA, APTX, STK4, GTF2A1, NFATC1, RANGAP1, ANKRD2, ZNF622, XRCC1, FYN, GRIA2, ZFP36L1, CDCA8, TBL1XR1, NCAPD3, HERC2, H3-3A, XRCC6, SMAD5, KIDINS220, RXRA,
RPS6KB1, RAG2, REL, MCM4, GOLGA2, NOS2, C1QBP, WWOX, VCPIP1, GRM5, EGFR, ALYREF, NR3C1, MDC1, LYN, NFKBIA, MAPK1, ACIN1, SSB, ETV6, PTK2B, MAD2L1, CDK4, PAK1, MAD1L1,
RUNX2, SLC9A3, OPTN, ZAP70, HSP90AA1, SGO1, CRTC2, GRIA3, CRYAB, ATR, MAPK14, FOXO1, ATM, MCM7, MYBBP1A, GADD45GIP1, MID1, CDK2, NCOA1, RASSF1, NOP58, STAG2, MRE11, MYC, PXN,
LMNB2, HJURP, INPP5D, RPS6KA4, CDKN1C, HIRA, CEACAM3, CUX1, PRKAA1, BRCA2, BCL2, TOP2A, CDC25B, CDKN1A, PARN, POLDIP3, STK11, CDKN1B, SRF, PSMC5, GABRA1, HTT, CDT1, PELI1, MET,
PSMA2, DACT1, TEAD1, TICRR, S100A11, IRF3, NBN, STK3, DEK, PPP1R1B, VAV1, ARHGAP35, VDR, RANBP3, DAXX, YAP1, CEBPA, IKBKB, NEDD4L, MAPKAPK2, CDC25C, INPPL1, GTF2F1, CEP55, EGLN2,
ASIC3, SWAP70, HMGN1, TOPBP1, HNRNPU, CHEK1, CDC37, ATXN3, PDX1, WRN, ITGB3BP, KIF2C, MAPK9, COIL, DTL, GRB2, EPAS1, BAG6, NFE2L2, SIAH1, SGK2, PER2, GRIA1, CEP164, USP1,
ZYX, ABL1, SQSTM1, HNRNPL, MEF2D, CIITA, CENPT, EIF2S1, NSD2, PCGF1, ATF2, ANKRD17, GLI3, NFATC2, MAP2K3, TP53, RPS6KA3, MAP2K2, SMARCD3, HIF1A, SH3BP2, THOC5, BRIP1, CASP2, ALK,
KAT5, PTPN1, FEN1, SLBP, RAB34, KLF5, MXD1, UBXN2B, ASIC2, GSK3B, DSN1, CLCN2, SMAD1, STAT5A, ACACA, RAD9A, BUB3, MYL12B, NUDC, ACP1, NIBAN1, TWIST1, JUN, CTNNB1, NCOA3,
MCM3AP, MYOCD, NR5A1, RELA, DAB1, ING1, ASIC1, LIG4, EIF4EBP1, SOCS3, ARFIP2, CDCA2, ARHGAP5, LCP2, H2AX, RAG1, PML, SNCAIP, CREB1, NPHS1, PLK1, LRP1, TP53BP1, FOXO3, PRKDC,
GTF2IRD1, CDK5, ELF1, CRIP2, TERF2, CBLB, GSK3A, PDGFRA, CC2D1A, PAK2, JAK2, POLR2A, MAPK11, NPAT, CENPU, NFAT5, SF1, NEK9, NRIP1, IFI16, PLK2, RBBP8, JUNB, APBB1, INCENP,
NFATC3, ZBTB17, ATXN1, SHC1, RAD1, SUFU, CIZ1, PRPF3, EMD, PLN, NUCLEOLIN, ESR1, NUTM1, SRSF1, TACC1, SET, ANP32B, NDC80, TNFAIP3, SMC1A, PDGFRB, CTBP1, GRM7, PRKAA2, H3C1,
TMPO, STAT1, STAT5B, ETV1, SMC3, BTG1, MAP3K3, GRIN1, EP300, APLP2, PA2G4, MAPK3, TCEAL1, ARRB1, HSF1, NOLC1, FOXO4, VCP, SNW1, CENPA, RAD51, RBL1, NSUN2, KPNA2, LEMD3,
CPEB1, MCM2, GRIK1, COP1, DCLRE1C, AKT1, NKX2-1, PPP1CA, CDC25A, CDK9, TBL1X, FGFR1, SUPT5H, NUP210, RGCC, STAT6, TNP2, FOXM1, DOK7, CILK1, BRCA1, PER1, WEE1, E2F5, CDK1,
GAB2, AKT2, MAZ, TBC1D1, RPS6, DYNLT1, PNPT1, ELK1, RAF1, RPA2, TLR3, PSIP1, ZC3HC1, SCNN1A, NSFL1C, PHACTR3, HNF1A, IRS1, STAT3, SRSF5, CDCA7, DNPH1, KCNJ1, UIMC1, MAP2K1,
IGFBP3, NIFK, AKT1S1, CREBBP, CEBPB, ANP32A, PRKCD, FANCD2, AR, HDAC4, LMNA, CBY1, BANF1, TFPT, XRCC5, TAB2, SIAH2, NINL, ESPL1, SMAD2, NFATC4
